Gene class: Adipose visceral - Macrophages (cell type enriched in tissue)
Species: Homo sapiens
Database: Human Protein Atlas

Genes (218):
ACP3, ADAMDEC1, ADAP2, ADORA3, AGFG1, AIF1, AKR1B1, ALOX5AP, ANPEP, AP1B1, AP2S1, ARHGAP30, ARL11, ARPC1B, ARRB2, ARSB, ATP6V0D1, ATP6V1B2, BATF, BCAT1, BLVRB, BRCA2, C1orf162, C1QA, C1QB,
C1QC, C3AR1, C5AR1, C5AR2, CARD9, CCR1, CD14, CD163, CD180, CD209, CD300C, CD33, CD53, CD68, CD84, CD86, CHPF2, CLEC4G, CNDP2, CR1, CRYBB1, CSF1R, CTSA, CTSB, CTSC,
CTSD, CTSL, CTSS, CYBA, CYBB, CYRIB, CYTH4, DLGAP3, DOCK2, DOK2, E2F3, EAF2, EBI3, F13A1, FCER1G, FCGBP, FCGR1A, FCGR2A, FCGR2B, FCGR3A, FERMT3, FGD2, FLVCR2, FMN1, FOLR2,
FPR3, FTL, GALNT2, GALNT6, GNA15, GPR132, GPR183, GPR34, GRB2, GRN, HAVCR2, HCK, HCLS1, HK3, HMOX1, IFI30, IGFLR1, IGSF6, IL12RB2, IQGAP2, IRF5, ITGAM, ITGB2, KCNAB2, KCNK13,
KCNQ1, KMO, KYNU, LACTB, LAPTM5, LCP1, LGMN, LILRA6, LILRB1, LILRB4, LILRB5, LRRC25, LST1, LY86, LYVE1, M6PR, MAFB, MAN2B1, MAPKAPK3, MARCO, MERTK, MFSD1, MPEG1, MPP1, MRC1,
MS4A4A, MS4A6A, MS4A7, MSR1, MYD88, MYO7A, NCKAP1L, NEFH, NEUROG3, NFAM1, NLRC4, NOD2, NPL, NXF3, OTULINL, PIK3AP1, PIK3R5, PILRA, PLEK, PLIN3, PLTP, PRSS36, PTAFR, PTPN6, PTPRJ,
RAB39A, RBM47, RENBP, RGS19, RHOG, RNASE1, RNASE6, RPS6KA1, SASH3, SCAMP2, SCIMP, SEC23B, SELPLG, SERPINF1, SIGLEC1, SIGLEC11, SIGLEC16, SIGLEC7, SIGLEC9, SIRPB2, SLA, SLAMF8, SLC16A10, SLC22A16, SLC2A9,
SLC31A1, SLC36A1, SLC37A2, SLC43A2, SLC49A4, SLC7A7, SLCO2B1, SNX10, SNX20, SNX29, SPI1, ST14, STAB1, STAC3, STXBP2, SYK, TBC1D14, TBC1D2, TBXAS1, TET3, TFEC, THEMIS2, TIPE2, TLR1, TMEM121B,
TMEM150B, TMEM236, TMIGD3, TNFSF8, TPBGL, TREM2, TRIM14, TRPM2, TRPV4, TTYH3, TYROBP, UNC93B1, VAV1, VSIG4, WAS, WDFY4, XPNPEP2, ZC3H12D
